Organism: Drosophila melanogaster
Source: Gene Ontology annotations
Aspect: biological process
Evidence codes: IBA biological aspect of ancestor; IEP expression pattern; IMP mutant phenotype; ISS sequence or structural similarity; TAS traceable author statement

Genes annotated directly (29):
- Atg8a (Autophagy-related 8a): involved in, IEP PMID:37248218
- Cdc42 (Cell division cycle 42): involved in, IMP PMID:22634526
- crq (croquemort): involved in, IMP PMID:10373118
- drpr (draper): involved in, TAS PMID:14602069; IMP PMID:15342648; IMP PMID:19890048; IMP (occurs in FBbt:00005144) PMID:37248218
- Dscam1 (Down syndrome cell adhesion molecule 1): involved in, IMP PMID:16109846
- eater (eater): involved in, IMP PMID:19890048; IBA
- gb (genderblind): involved in, IMP PMID:24210616
- Gs1 (Glutamine synthetase 1): involved in, IMP PMID:24210616
- hemo (hemotin): involved in, IMP PMID:27015288
- Itgbn (Integrin betanu subunit): involved in, IMP PMID:23426364
- mv (mauve): involved in, IMP PMID:22934826
- NimA (Nimrod A): involved in, ISS PMID:17363253
- NimC1 (Nimrod C1): involved in, IMP PMID:17363253; IMP PMID:19890048; IBA
- NimC2 (Nimrod C2): involved in, IBA; ISS PMID:17363253
- NimC3 (Nimrod C3): involved in, IBA; ISS PMID:17363253
- NimC4 (Nimrod C4): involved in, IBA; ISS PMID:17363253
- Pi3K59F (Phosphatidylinositol 3-kinase 59F): involved in, IMP (occurs in FBbt:00005144) PMID:37248218
- polyph (polyphemus): involved in, IMP PMID:24210616
- Pxn (Peroxidasin): involved in, IMP PMID:8062820
- Rab5 (Rab5): involved in, IEP (occurs in FBbt:00005144) PMID:37248218
- Rab7 (Rab7): involved in, IEP (occurs in FBbt:00005144) PMID:37248218
- Rac2 (Rac2): involved in, IMP PMID:17903178; IMP PMID:22634526
- Rubicon (rubicon): involved in, IMP (occurs in FBbt:00005144) PMID:37248218
- SCAR (SCAR): involved in, IMP PMID:16336044
- scb (scab): involved in, IMP PMID:23426364
- Sr-CI (Scavenger receptor class C, type I): involved in, TAS PMID:11991836; TAS PMID:15032585
- TM9SF4 (Transmembrane 9 superfamily protein member 4): involved in, IMP PMID:18796536
- Uvrag (UV-resistance associated gene): involved in, IMP (occurs in FBbt:00005144) PMID:37248218
- Zir (Zizimin-related): involved in, IMP PMID:22634526

Genes annotated directly: involved in, IBA (6):
CG15861 JMJD6 NimB1 NimB2 NimB4 NimB5

Further genes annotated to more specific terms (23):
EcR, CG32579, Mcr, psidin, Rab14, ced-6, Rab35, Atg5, Vps16B, csw, Atg16, prtp, Vamp7, egr, Src42A, bsk, Mekk1, Snx6, CG18635, hep, Rac1, Shark, Crk

GO term: phagocytosis
A vesicle-mediated transport process that results in the engulfment of external particulate material by phagocytes and their delivery to the lysosome. The particles are initially contained within phagocytic vacuoles (phagosomes), which then fuse with primary lysosomes to effect digestion of the particles.
Identifier: GO:0006909
Parent terms: is a endocytosis
Child terms with annotated genes: phagolysosome assembly (6); phagocytosis, recognition (3); phagocytosis, engulfment (17); apoptotic cell clearance (16)
